Transcription factor: Sox15 (SRY (sex determining region Y)-box 15)
Species: Mus musculus
Database: TFLink, small-scale evidence

Targets (2):
- Casp3 (caspase 3): inferred by curator [TRRUST]; PMID 26122848, 29087512
- Hrc (histidine rich calcium binding protein): inferred by curator [TRRUST]; PMID 15863505, 29087512; inferred by curator [TRRUST]; PMID 15863505, 29087512
